Phenotype: absent mandibular foramen
Species: Mus musculus
Database: Mouse Genome Informatics, Mammalian Phenotype annotations of single-gene genotypes
Description: absence of the opening that is normally located on the medial surface of the ramus of the mandible and forms the entrance to the mandibular canal
Identifier: MP:0030235
Synonyms: absent inferior alveolar foramen
Parent terms: is a abnormal mandibular foramen morphology

Genes whose perturbation gives this phenotype (1):
- Fign (fidgetin): Fign<fi>/Fign<fi>
